# eumycotic mycetoma

Organism: Rattus norvegicus
Source: Alliance of Genome Resources disease annotations
Evidence codes: IEA electronic annotation

A dermatomycosis that effects skin and subcutaneous tissue located in foot, located in trunk, located in buttocks, located in eyelids, located in lacrimal glands, located in paranasal sinuses, located in mandible, located in scalp, located in neck, located in perineum, or located in testes and has symptom sinus discharge and results in formation of nodules.

Associated genes (1):
- Comt (catechol-O-methyltransferase): implicated via orthology, IEA based on COMT (Hsa)

Identifier: DOID:13078
Synonyms: actinomycetoma; actinomycetomas; eumycetoma; Eumycetomas; Madura Foot; maduromycosis
Parent terms: is a subcutaneous mycosis; is a dermatomycosis; is a nocardiosis; is a Bacterial Skin Diseases
